Set: positive regulation of ATPase activity (GO:0032781)
Species: Danio rerio
Database: FishEnrichr library GO Biological Process GeneRIF Predicted zscore
Set type: genes predicted for the term from their co-expression with genes already linked to it

Genes (89):
- smo (smoothened, frizzled class receptor)
- tnnt2c (troponin T2c, cardiac)
- cad (carbamoyl-phosphate synthetase 2, aspartate transcarbamylase, and dihydroorotase)
- disp1 (dispatched RND transporter family member 1)
- greb1 (growth regulating estrogen receptor binding 1)
- fras1 (Fraser extracellular matrix complex subunit 1)
- fgfr2 (fibroblast growth factor receptor 2)
- sulf1 (sulfatase 1)
- e2f7 (E2F transcription factor 7)
- zbtb16a (zinc finger and BTB domain containing 16a)
- lrp5 (low density lipoprotein receptor-related protein 5)
- gli2a (GLI family zinc finger 2a)
- cyp2aa9 (cytochrome P450, family 2, subfamily AA, polypeptide 9)
- dld (deltaD)
- gli2b (GLI family zinc finger 2b)
- racgap1 (Rac GTPase activating protein 1)
- sec31a (SEC31 homolog A, COPII coat complex component)
- top2a (DNA topoisomerase II alpha)
- sox5 (SRY-box transcription factor 5)
- pax3b (paired box 3b)
- prpf8 (pre-mRNA processing factor 8)
- itga8 (integrin subunit alpha 8)
- her8a (hairy-related 8a)
- cdh2 (cadherin 2, type 1, N-cadherin (neuronal))
- lamb1a (laminin subunit beta 1a)
- scrib (scribble planar cell polarity protein)
- pbx4 (pre-B-cell leukemia transcription factor 4)
- igf2bp1 (insulin like growth factor 2 mRNA binding protein 1)
- lama1 (laminin subunit alpha 1)
- selenon (selenoprotein N)
- chd7 (chromodomain helicase DNA binding protein 7)
- col4a6 (collagen, type IV, alpha 6)
- wnt3a (wingless-type MMTV integration site family, member 3A)
- cyp26c1 (cytochrome P450 family 26 subfamily C member 1)
- hes1 (hes family bHLH transcription factor 1)
- serpinh1b (serpin peptidase inhibitor, clade H (heat shock protein 47), member 1b)
- frem3 (Fras1 related extracellular matrix 3)
- pard6gb (par-6 family cell polarity regulator gamma b)
- hoxb1a (homeobox B1a)
- fbn3 (fibrillin 3)
- col2a1b (collagen, type II, alpha 1b)
- ephb4a (eph receptor B4a)
- cdon (cell adhesion associated, oncogene regulated)
- kdm6ba (lysine demethylase 6Ba)
- dla (deltaA)
- tfap2c (transcription factor AP-2 gamma (activating enhancer binding protein 2 gamma))
- hey1 (hes related family bHLH transcription factor with YRPW motif 1)
- yap1 (Yes1 associated transcriptional regulator)
- urb2 (URB2 ribosome biogenesis homolog)
- nog1 (noggin 1)
- neurog1 (neurogenin 1)
- col18a1a (collagen type XVIII alpha 1 chain a)
- plod1a (procollagen-lysine, 2-oxoglutarate 5-dioxygenase 1a)
- cdkn1ca (cyclin dependent kinase inhibitor 1Ca)
- pdgfra (platelet-derived growth factor receptor, alpha polypeptide)
- hoxd4a (homeobox D4a)
- fgfr1a (fibroblast growth factor receptor 1a)
- ajuba (ajuba LIM protein)
- epha4a (eph receptor A4a)
- notch3 (notch receptor 3)
- myf5 (myogenic factor 5)
- aplnra (apelin receptor a)
- hmcn2 (hemicentin 2)
- cers2b (ceramide synthase 2b)
- dag1 (dystroglycan 1)
- smarca4a (SWI/SNF related BAF chromatin remodeling complex subunit ATPase 4a)
- vangl2 (VANGL planar cell polarity protein 2)
- nos1 (nitric oxide synthase 1 (neuronal))
- gbx2 (gastrulation brain homeobox 2)
- cemip2 (cell migration inducing hyaluronidase 2)
- carm1 (coactivator associated arginine methyltransferase 1)
- meox1 (mesenchyme homeobox 1)
- gli1 (GLI family zinc finger 1)
- wnt5b (wingless-type MMTV integration site family, member 5b)
- snai1b (snail family zinc finger 1b)
- crabp2a (cellular retinoic acid binding protein 2, a)
- kat6a (lysine acetyltransferase 6A)
- prdm5 (PR domain containing 5)
- boc (BOC cell adhesion associated, oncogene regulated)
- ephb4b (eph receptor B4b)
- fzd7a (frizzled class receptor 7a)
- frem1b (Fras1 related extracellular matrix 1b)
- hapln1a (hyaluronan and proteoglycan link protein 1a)
- meis3 (myeloid ecotropic viral integration site 3)
- mmp15b (matrix metallopeptidase 15b)
- alcamb (activated leukocyte cell adhesion molecule b)
- efemp2a (EGF-like fibulin extracellular matrix protein 2a)
- jag2b (jagged canonical Notch ligand 2b)
- hcfc1a (host cell factor C1a)
